Organism: Homo sapiens
Source: Gene Ontology annotations
Aspect: biological process
Evidence codes: IEA electronic annotation

Genes annotated directly: involved in, IEA (7):
- RNLS (renalase, FAD dependent amine oxidase)
- SLC12A3 (solute carrier family 12 member 3)
- SLC26A5 (solute carrier family 26 member 5)
- DAB2 (DAB adaptor protein 2)
- EDN1 (endothelin 1)
- NPR2 (natriuretic peptide receptor 2)
- TGFB1 (transforming growth factor beta 1)

Further genes annotated to more specific terms (14):
ABCC6, ALPL, ANKH, DAXX, EDNRB, FGF23, HNRNPA1, HNRNPD, HSF1, MAPK13, NEFL, PHEX, XPO1, ZC3H12A

GO term: response to salt
Any process that results in a change in state or activity of a cell or an organism (in terms of movement, secretion, enzyme production, gene expression, etc.) as a result of a salt stimulus.
Identifier: GO:1902074
Parent terms: is a response to chemical
Child terms with annotated genes: cellular response to salt (6); response to sodium arsenite (6); response to sodium phosphate (7)
